GO term: regulation of neural precursor cell proliferation
Species: Homo sapiens
Database: Gene Ontology annotations
Description: Any process that modulates the frequency, rate or extent of neural precursor cell proliferation.
Identifier: GO:2000177
Parent terms: is a regulation of cell population proliferation
Regulates: regulates neural precursor cell proliferation
Child terms with annotated genes: regulation of cerebellar granule cell precursor proliferation (1); regulation of oligodendrocyte progenitor proliferation (7); regulation of neuroblast proliferation (20); regulation of cell proliferation in midbrain (3); negative regulation of neural precursor cell proliferation (17); positive regulation of neural precursor cell proliferation (33)
Aspect: biological process
Evidence codes: IEA electronic annotation; ISS sequence or structural similarity

Genes annotated directly (4):
- TRIM71 (tripartite motif containing 71): involved in, ISS; IEA
- SIX3 (SIX homeobox 3): involved in, ISS; IEA
- ID2 (inhibitor of DNA binding 2): acts upstream of negative effect, ISS
- SHCBP1 (SHC binding and spindle associated 1): involved in, ISS; IEA

Further genes annotated to more specific terms (53):
- APPL2 (adaptor protein, phosphotyrosine interacting with PH domain and leucine zipper 2)
- CNTF (ciliary neurotrophic factor)
- CNTFR (ciliary neurotrophic factor receptor)
- CTNNB1 (catenin beta 1)
- CX3CL1 (C-X3-C motif chemokine ligand 1)
- CX3CR1 (C-X3-C motif chemokine receptor 1)
- DCT (dopachrome tautomerase)
- DISC1 (DISC1 scaffold protein)
- DISP3 (dispatched RND transporter family member 3)
- DLL4 (delta like canonical Notch ligand 4)
- DRD2 (dopamine receptor D2)
- FLNA (filamin A)
- FZD3 (frizzled class receptor 3)
- FZD9 (frizzled class receptor 9)
- GATA2 (GATA binding protein 2)
- GDPD2 (glycerophosphodiester phosphodiesterase domain containing 2)
- GNAI2 (G protein subunit alpha i2)
- GRM5 (glutamate metabotropic receptor 5)
- INSM1 (INSM transcriptional repressor 1)
- KDM1A (lysine demethylase 1A)
- KDM2B (lysine demethylase 2B)
- LHX2 (LIM homeobox 2)
- LRP2 (LDL receptor related protein 2)
- LRRK2 (leucine rich repeat kinase 2)
- LYN (LYN proto-oncogene, Src family tyrosine kinase)
- MDK (midkine)
- MIR137 (microRNA 137)
- NAP1L1 (nucleosome assembly protein 1 like 1)
- NES (nestin)
- NF1 (neurofibromin 1)
- NOTCH1 (notch receptor 1)
- NR2E1 (nuclear receptor subfamily 2 group E member 1)
- PDE9A (phosphodiesterase 9A)
- PITX3 (paired like homeodomain 3)
- PROX1 (prospero homeobox 1)
- PTN (pleiotrophin)
- PTPRZ1 (protein tyrosine phosphatase receptor type Z1)
- RASSF10 (Ras association domain family member 10)
- RYK (receptor like tyrosine kinase)
- SBNO1 (strawberry notch homolog 1)
- SHOC2 (SHOC2 leucine rich repeat scaffold protein)
- SIRT2 (sirtuin 2)
- SLC16A2 (solute carrier family 16 member 2)
- SLC6A4 (solute carrier family 6 member 4)
- SMARCD3 (SWI/SNF related BAF chromatin remodeling complex subunit D3)
- SPINT1 (serine peptidase inhibitor, Kunitz type 1)
- TAFA1 (TAFA chemokine like family member 1)
- TGFB1 (transforming growth factor beta 1)
- TOX (thymocyte selection associated high mobility group box)
- VEGFA (vascular endothelial growth factor A)
- WDR62 (WD repeat domain 62)
- WNT5A (Wnt family member 5A)
- ZNF335 (zinc finger protein 335)
